PD004734
Homo sapiens, Probes & Drugs

Targets (4):
- LRRK2 (leucine rich repeat kinase 2): biochemical pActivity 6.04
- MAPK10 (mitogen-activated protein kinase 10): biochemical pActivity 5.8
- MAPK8 (mitogen-activated protein kinase 8): biochemical pActivity 5.8
- MAPK9 (mitogen-activated protein kinase 9): biochemical pActivity 5.8
